hepatitis B
Mus musculus, Rat Genome Database disease ontology annotations

A viral hepatitis that results in inflammation located in liver, has material basis in Hepatitis B virus (Orthohepadnavirus hominoidei), which is transmitted by sexual contact, blood transfusions, or fomites like needles or syringes. The infection has symptom fever, fatigue, loss of appetite, nausea, vomiting, abdominal pain, clay-colored bowel movements, joint pain, and jaundice.

Identifier: DOID:2043
Synonyms: hepatitis B infection; hepatitis B virus infection
Parent terms: is a Hepadnaviridae Infections; is a Human Viral Hepatitis
Child terms with annotated genes: Chronic Hepatitis B (64)
Evidence codes: IDA direct assay; IEP expression pattern; IMP mutant phenotype; ISO sequence orthology

Genes annotated directly (89):
- Aicda (activation-induced cytidine deaminase): treatment, IEP PMID:28063995
- Ca9 (carbonic anhydrase 9): disease progression, ISO PMID:32297155
- Ccl4 (C-C motif chemokine ligand 4): ISO PMID:21914058
- Ccl5 (C-C motif chemokine ligand 5): disease progression, IMP PMID:30536991; ISO PMID:19017985 | susceptibility, ISO PMID:22576913; ISO PMID:23336202
- Ccnd2 (cyclin D2): ISO PMID:33320844 | disease progression, ISO PMID:20414251
- Ccr3 (C-C motif chemokine receptor 3): ISO PMID:19185001
- Ccr5 (C-C motif chemokine receptor 5): disease progression, ISO PMID:17063508 | susceptibility, ISO PMID:27892677; ISO PMID:29239247
- Cd68 (CD68 antigen): ISO PMID:9699943
- Ctla4 (cytotoxic T-lymphocyte-associated protein 4): disease progression, ISO PMID:15452244
- Ctnnb1 (catenin beta 1): ISO PMID:25536643
- Cxcl10 (C-X-C motif chemokine ligand 10): disease progression, ISO PMID:18325387
- Cyp27b1 (cytochrome P450, family 27, subfamily b, polypeptide 1): severity, ISO PMID:22963605
- Cyp2a5 (cytochrome P450, family 2, subfamily a, polypeptide 5): ISO from CTD PMID:8864187
- Dock8 (dedicator of cytokinesis 8): disease progression, ISO PMID:32297155
- Eftud2 (elongation factor Tu GTP binding domain containing 2): susceptibility, ISO PMID:34436958
- Eif2ak2 (eukaryotic translation initiation factor 2-alpha kinase 2): disease progression, ISO PMID:11861827
- Fas (Fas cell surface death receptor): ISO PMID:12526294
- Fasl (Fas ligand): ISO PMID:12526294
- Fbxo11 (F-box protein 11): ISO PMID:29603830
- Foxp3 (forkhead box P3): ISO PMID:21086571
- H2-Aa (histocompatibility 2, class II antigen A, alpha): disease progression, ISO PMID:20718347 | susceptibility, ISO PMID:17845309; ISO PMID:30168489
- H2-Ab1 (histocompatibility 2, class II antigen A, beta 1): ISO PMID:29979894 | treatment, ISO PMID:29042702
- H2-Pa (histocompatibility 2, P region alpha locus): disease progression, ISO PMID:27051043
- Hp (haptoglobin): ISO from CTD PMID:16597321
- Ifna1 (interferon alpha 1): ISO from CTD PMID:15504288
- Ifna2 (interferon alpha 2): ISO from CTD PMID:10836394 | treatment, ISO PMID:8509638
- Ifnar2 (interferon (alpha and beta) receptor 2): ISO from CTD | susceptibility, ISO from OMIM
- Ifnb1 (interferon beta 1, fibroblast): ISO from CTD PMID:15994231
- Ifng (interferon gamma): ISO from CTD PMID:15994231
- Ifngr1 (interferon gamma receptor 1): ISO from CTD; ISO from OMIM; ISO from ClinVar PMID:10192386
- Il10 (interleukin 10): treatment, ISO PMID:27644568
- Il10rb (interleukin 10 receptor, beta): ISO from CTD; ISO from OMIM
- Il18 (interleukin 18): disease progression, ISO PMID:19466545 | susceptibility, ISO PMID:27429592
- Il2 (interleukin 2): ISO PMID:25968473
- Il21 (interleukin 21): IEP PMID:29544722
- Il27 (interleukin 27): ISO PMID:22766719; ISO PMID:26925776 | exacerbates, ISO PMID:19081304
- Il2rb (interleukin 2 receptor, beta chain): disease progression, ISO PMID:29307521
- Il4 (interleukin 4): treatment, ISO PMID:28051794
- Il6 (interleukin 6): ISO PMID:27268603
- Irf1 (interferon regulatory factor 1): disease progression, IMP PMID:11861827
- Kat2a (K(lysine) acetyltransferase 2A): treatment, IMP PMID:23913178
- Klrk1 (killer cell lectin-like receptor subfamily K, member 1): treatment, IEP PMID:28318408; IMP PMID:17991774
- Lox (lysyl oxidase): ISO from CTD PMID:16023247
- Loxl2 (lysyl oxidase-like 2): ISO from CTD PMID:16023247
- Map4k4 (mitogen-activated protein kinase kinase kinase kinase 4): ISO PMID:21196414
- Mbl2 (mannose-binding lectin (protein C) 2): disease progression, ISO PMID:16231358
- Mir100 (microRNA 100): ISO from CTD PMID:28545106
- Mir122 (microRNA 122): ISO from CTD PMID:28545106 | severity, ISO PMID:22105316
- Mir125b-2 (microRNA 125b-2): ISO from CTD PMID:28545106
- Mir146 (microRNA 146): ameliorates, IMP PMID:27210312
- Mir148a (microRNA 148a): ISO from CTD PMID:28545106
- Mir155 (microRNA 155): ISO PMID:29349567
- Mir190a (microRNA 190a): ISO from CTD PMID:28545106
- Mir192 (microRNA 192): ISO from CTD PMID:28545106
- Mir193b (microRNA 193b): ISO from CTD PMID:28545106
- Mir194-2 (microRNA 194-2): ISO from CTD PMID:28545106
- Mir204 (microRNA 204): ISO from CTD PMID:28545106
- Mir28a (microRNA 28a): ISO from CTD PMID:28545106
- Mir365-1 (microRNA 365-1): ISO from CTD PMID:28545106
- Mir365-2 (microRNA 365-2): ISO from CTD PMID:28545106
- Mir378a (microRNA 378a): ISO from CTD PMID:28545106
- Mir455 (microRNA 455): ISO from CTD PMID:28545106
- Mir99a (microRNA 99a): ISO from CTD PMID:28545106
- Mirlet7c-1 (microRNA let7c-1): ISO from CTD PMID:28545106
- Mpl (Mpl proto-oncogene, thrombopoietin receptor): ISO PMID:23157389
- Mthfr (methylenetetrahydrofolate reductase): susceptibility, ISO PMID:18222012
- Myd88 (myeloid differentiation primary response gene 88): ISO PMID:28370778
- Nfkbia (nuclear factor of kappa light polypeptide gene enhancer in B cells inhibitor, alpha): susceptibility, ISO PMID:25223483
- Pdcd1 (programmed cell death 1): disease progression, ISO PMID:28667037; ISO PMID:31770816 | susceptibility, ISO PMID:29786123
- Plau (plasminogen activator, urokinase): severity, ISO PMID:18691743
- Plaur (plasminogen activator, urokinase receptor): severity, ISO PMID:18691743
- Prex2 (phosphatidylinositol-3,4,5-trisphosphate-dependent Rac exchange factor 2): ISO PMID:25151370
- Prkcsh (protein kinase C substrate 80K-H): treatment, IMP PMID:24769044
- Pten (phosphatase and tensin homolog): exacerbates, IEP PMID:31604033
- Rnasel (ribonuclease L (2', 5'-oligoisoadenylate synthetase-dependent)): IMP PMID:11861827
- Samhd1 (SAM domain and HD domain, 1): ISO PMID:24317272
- Slc10a1 (solute carrier family 10 (sodium/bile acid cotransporter family), member 1): ISO from CTD PMID:25550158
- Stat4 (signal transducer and activator of transcription 4): ISO from CTD PMID:27444301
- Sting1 (stimulator of interferon response cGAMP interactor 1): IMP PMID:27312012
- Tlr2 (toll-like receptor 2): treatment, IDA PMID:30008718
- Tlr3 (toll-like receptor 3): disease progression, ISO PMID:30143709 | susceptibility, ISO PMID:22825813
- Tlr9 (toll-like receptor 9): susceptibility, ISO PMID:25388852
- Tnf (tumor necrosis factor): severity, ISO PMID:12915457 | treatment, ISO PMID:27644568
- Trem1 (triggering receptor expressed on myeloid cells 1): ISO PMID:27328755
- Ugt1a1 (UDP glucuronosyltransferase 1 family, polypeptide A1): susceptibility, ISO PMID:29239247
- Ugt1a6b (UDP glucuronosyltransferase 1 family, polypeptide A6B): susceptibility, ISO PMID:29239247
- Vdr (vitamin D (1,25-dihydroxyvitamin D3) receptor): disease progression, ISO PMID:19693091 | susceptibility, ISO PMID:16733893
- Xrcc1 (X-ray repair complementing 1): susceptibility, ISO PMID:23454624
- Zc3h12a (zinc finger CCCH type containing 12A): treatment, ISO PMID:31926181

Shown not to apply (4):
- Tnf : no association, ISO PMID:27644568
- Mthfr : no association, ISO PMID:18222012
- H2-Aa : no association, ISO PMID:24510573
- Il10 : no association, ISO PMID:27644568

Further genes annotated to more specific terms (38):
Birc3, Apoa1, Stat2, Cemip2, Ppp1r15a, Ncr1, Jak1, Apoe, Il12a, Ube2l3, Cd274, Tnfaip3, Klrc1, Tlr4, Itih4, Il1rl1, Krt18, Cd163, Tert, H2-Eb1, Il33, Ccn2, Cd1d1, Zfhx3, Ido1,
C2, Tap1, Tgfb1, Eif2ak3, Keap1, Il12b, Lepr, Adar, Cxcl15, Tnfsf13b, Prdm1, Gpt, Ccl2
